Organism: Caenorhabditis elegans
Source: Alliance of Genome Resources disease annotations
Evidence codes: IEA electronic annotation

Associated genes (1):
- lmd-3 (LysM domain-containing protein;Oxidation resistance protein 1): implicated via orthology, IEA based on OXR1 (Hsa), mtd (Dme)

Disease: cerebellar hyplasia/atrophy, epilepsy, and global developmental delay
A syndrome with a cerebellar malformation as a major feature characterized by cerebellar hypoplasia, bilateral retinal pigmentary changes, intellectual disability that can range from mild to moderate and pronounced language development delay. It presents with early developmental delay, central and peripheral non-progressive visual impairment or asymptomatic retinal changes, hypotonia, non-progressive ataxia and nystagmus.
Identifier: DOID:0070339
Synonyms: ISOLATED CEREBELLAR HYPOPLASIA/AGENESIS; OXR1-RELATED CONDITION
Parent terms: is a cerebellar hypoplasia; is a syndrome
